ZC3H7B (Homo sapiens): relations recorded in curated interaction databases

ZC3H7B interacts with AARSD1 (IntAct) [PMID 25036637]; ARRDC1 (BioGRID) [PMID 35831314]; ATXN1 (IntAct/BioGRID/HPRD) [PMID 16713569]; ATXN1L (BioGRID) [PMID 16713569]; CUL3 (BioGRID) [PMID 35563538]; DCAF4 (BioGRID) [PMID 37689310]; DDX21 (IntAct/BioGRID) [PMID 30021884]; EDF1 (BioGRID) [PMID 35831314]; EEF1AKMT3 (BioGRID) [PMID 33961781]; EIF4G1 (IntAct) [PMID 15047801]; ESR1 (IntAct/BioGRID) [PMID 31527615]; FLAD1 (BioGRID) [PMID 35831314]; FMR1 (BioGRID) [PMID 29395067]; FXR1 (BioGRID) [PMID 29395067]; FXR2 (BioGRID) [PMID 29395067]; G3BP1 (BioGRID) [PMID 26777405]; GALE (BioGRID) [PMID 35831314]; GNB2 (BioGRID) [PMID 37689310]; HECW2 (BioGRID) [PMID 24163370]; HNRNPCL2 (BioGRID) [PMID 33961781]; HSP90AA1 (BioGRID) [PMID 22939624]; HSP90AB1 (IntAct) [PMID 22939624]; JUN (IntAct) [PMID 25609649]; LAMC2 (BioGRID) [PMID 35831314]; MAP1LC3B (BioGRID) [PMID 35831314].
ZC3H7B interacts with MIR16-2 (BioGRID) [PMID 28431233]; MIR205 (BioGRID) [PMID 28431233]; MIR29A (BioGRID) [PMID 28431233]; MLF1 (IntAct) [PMID 25036637]; MOV10 (BioGRID) [PMID 22658674]; MYC (IntAct) [PMID 21150319]; MYCN (BioGRID) [PMID 35013218]; NXF1 (BioGRID) [PMID 22658674]; OARD1 (BioGRID) [PMID 35831314]; OBSL1 (BioGRID) [PMID 31343991]; PARP1 (BioGRID) [PMID 35013556]; PDE2A (BioGRID) [PMID 33087821]; PDXK (BioGRID) [PMID 35831314]; PLEKHA4 (BioGRID) [PMID 31091453]; PTGES3L-AARSD1 (IntAct) [PMID 25036637]; RC3H1 (BioGRID) [PMID 22939629]; RNF214 (BioGRID) [PMID 29395067]; SERBP1 (BioGRID) [PMID 34079125]; TOP3B (BioGRID) [PMID 35748872]; TRIM25 (BioGRID) [PMID 29117863]; TRIM28 (BioGRID) [PMID 29955894]; TRIM50 (BioGRID) [PMID 28431233]; TRIM67 (BioGRID) [PMID 36215168]; UBXN6 (BioGRID) [PMID 22939629]; VIRMA (BioGRID) [PMID 29507755].
ZC3H7B interacts with ZC3H7A (BioGRID) [PMID 29395067, 30995489]; ZFP36 (BioGRID) [PMID 29395067]; ZNF638 (IntAct/BioGRID) [PMID 30021884]; ZYX (BioGRID) [PMID 22939629].